myelination in peripheral nervous system
Macaca mulatta, Gene Ontology annotations

The process in which neuronal axons and dendrites become coated with a segmented lipid-rich sheath (myelin) to enable faster and more energetically efficient conduction of electrical impulses. The sheath is formed by the cell membranes of Schwann cells in the peripheral nervous system. Adjacent myelin segments are separated by a non-myelinated stretch of axon called a node of Ranvier.

Identifier: GO:0022011
Synonyms: peripheral nervous system myelination
Parent terms: is a peripheral nervous system axon ensheathment; is a myelination; part of Schwann cell development
Child terms with annotated genes: peripheral nervous system myelin maintenance (5); peripheral nervous system myelin formation (1)
Aspect: biological process
Evidence codes: IBA biological aspect of ancestor; IEA electronic annotation

Genes annotated directly (2):
- ADGRG6 (adhesion G protein-coupled receptor G6): involved in, IBA
- LGI4 (leucine rich repeat LGI family member 4): involved in, IBA

Genes annotated directly: involved in, IEA (7):
- PI4KA (phosphatidylinositol 4-kinase alpha)
- MYOC (myocilin)
- DAG1 (dystroglycan 1)
- SIRT2 (sirtuin 2)
- PLEC (plectin)
- CNTNAP1 (contactin associated protein 1)
- ARHGEF10 (Rho guanine nucleotide exchange factor 10)

Further genes annotated to more specific terms (5):
- NCMAP (non-compact myelin associated protein)
- NDRG1 (N-myc downstream regulated 1)
- PALS1 (protein associated with LIN7 1, MAGUK p55 family member)
- PRX (periaxin)
- SOD1 (superoxide dismutase 1)
